Organism: Homo sapiens
Source: Enrichr library PFOCR Pathways 2023
Set type: genes read from a pathway figure of a published paper
Resource: https://pfocr.wikipathways.org/

Genes (9):
- PTEN (phosphatase and tensin homolog)
- TSC2 (TSC complex subunit 2)
- SIAH1 (siah E3 ubiquitin protein ligase 1)
- MDM2 (MDM2 proto-oncogene)
- BAX (BCL2 associated X, apoptosis regulator)
- CASP8 (caspase 8)
- CDK6 (cyclin dependent kinase 6)
- CDK4 (cyclin dependent kinase 4)
- FAS (Fas cell surface death receptor)

Gene list: PMC7751413 F1
Study: PMC7751413
